# positive regulation of protein tyrosine kinase activity

Organism: Gallus gallus
Source: Gene Ontology annotations
Aspect: biological process
Evidence codes: IMP mutant phenotype; ISS sequence or structural similarity

Any process that increases the rate, frequency, or extent of protein tyrosine kinase activity.

Genes annotated directly (2):
- PTK2 (protein tyrosine kinase 2): involved in, IMP PMID:15340073
- SDC4 (syndecan 4): involved in, ISS

Identifier: GO:0061098
Parent terms: is a positive regulation of protein kinase activity; is a positive regulation of peptidyl-tyrosine phosphorylation; is a regulation of protein tyrosine kinase activity
